Gene set: A673 BONE TenPx27
Species: Homo sapiens
Database: Enrichr library CCLE Proteomics 2020
Set type: proteins with high abundance in a cell line or tissue by mass spectrometry
Resource: https://portals.broadinstitute.org/ccle

Genes (1054):
A2M, AASS, ABCB6, ABHD3, ABHD6, ABI3, ACAT1, ACP2, ACP3, ACTL6A, ACTR6, ADAM28, ADAMTS5, ADGRA3, ADGRF5, ADGRG2, ADNP, AIFM1, AK3, AKAP6, AKAP8L, AKNA, ALAS1, ALDH1L1, ALDH4A1,
ALG9, ALPL, ALX4, AMBP, AMBRA1, AMER2, AMOTL1, ANKLE2, ANKRD11, ANKRD18B, ANKRD30A, ANKRD31, APBB1, APCDD1, APLP1, APOH, APP, ARHGAP23, ARHGAP39, ARHGEF26, ARID1A, ARID2, ARID4A, ARID5B, ARMCX2,
ARX, ASH2L, ASXL2, ATF6, ATF7, ATF7IP, ATG4D, ATP11C, ATP5F1A, ATP5F1B, ATP5F1E, ATP5ME, ATP5PF, ATP5PO, ATP6V1C2, ATP6V1E1, ATPAF1, B3GAT3, B3GNT1, BAD, BAHCC1, BANF1, BASP1, BAZ2A, BCAS2,
BCL11B, BCL2L2, BCL7C, BCLAF1, BCOR, BDP1, BEND5, BGN, BMF, BMPR1A, BNC1, BOD1L1, BOLA3, BPHL, BRCA2, BRD2, BRD3, BRD4, BRD7, BRD8, BRMS1L, BST1, BTN2A1, BTN3A1, BTN3A3,
BUD13, C12orf43, C18orf32, C1orf226, C2orf42, C8orf82, C9, CACNA2D1, CADM4, CAMLG, CAPRIN1, CAV2, CBARP, CBLL1, CBS, CBX4, CBX5, CBX8, CCAR1, CCDC106, CCDC14, CCDC15, CCDC175, CCDC180, CCDC77,
CCDC92, CCNT2, CD248, CD83, CD99, CDC40, CDC42EP5, CDC5L, CDH11, CDH24, CDK13, CDKAL1, CDR2, CDT1, CEBPB, CECR2, CELF1, CELSR2, CENPK, CENPS, CENPT, CEP112, CEP164, CEP295, CEP89,
CERS1, CES1, CHAF1A, CHAF1B, CHCHD3, CHCHD5, CHD3, CHD9, CHERP, CHN1, CIRBP, CKM, CLCC1, CLK2, CLMP, CLPB, CLPX, COL16A1, COL21A1, COL4A2, COL5A2, COL5A3, COLGALT2, COX17, CPN1,
CPSF7, CPVL, CRABP1, CRLF1, CSNK2B, CSTF1, CTBP1, CTBP2, CTCF, CTNND1, CTSK, CUBN, CWF19L2, CXXC1, CYB5D2, CYBB, CYP4F22, CYRIA, D2HGDH, DAB1, DAPK1, DAXX, DAZAP1, DBN1, DCC,
DCDC2, DCHS1, DCLK1, DCX, DDIT3, DDR2, DDX17, DDX3X, DDX42, DDX5, DDX50, DEPDC1, DGCR6L, DGCR8, DHRS13, DIDO1, DIP2C, DIRAS2, DLAT, DLG2, DLGAP1, DLST, DLX6, DMAC2, DMAP1,
DMKN, DNAH1, DNAH5, DNAH6, DNAJB9, DNAJC12, DNASE2, DNMT3A, DPF2, DPYSL5, DSN1, E2F2, E2F6, EAF2, EBF3, EBF4, ECHDC3, ECSIT, EEA1, EFNB1, EGFL7, EHMT1, EIF2AK2, ELAVL1, ELAVL4,
ELF2, EMC8, EMD, EMILIN1, EMILIN2, EMSY, ENOX2, ENPEP, ENPP1, EPB41, EPB41L5, EPN2, ESF1, ESM1, ETFDH, EXOSC1, EXOSC2, EXOSC3, EXOSC4, EXOSC5, EXOSC6, EXOSC8, F2, F2R, F8,
FAAP20, FADS1, FADS2, FAM169A, FAM171A1, FAM177A1, FAM193A, FAM219A, FAM76A, FAM8A1, FANCE, FARP1, FAT3, FAT4, FBF1, FBLN1, FBLN7, FBXO11, FCGRT, FDX1, FECH, FGF1, FKBP14, FKBP8, FLRT2,
FLT1, FLT3, FN1, FNBP4, FOS, FOXK2, FOXN3, FRS2, FUNDC1, FXR2, FXYD6, FZD1, FZD6, GALNS, GAP43, GAS1, GATAD1, GATAD2A, GATAD2B, GATB, GATC, GCSH, GFRA3, GJA1, GKAP1,
GLG1, GNAQ, GNB1, GNB2, GNB3, GNB4, GOLGA1, GOLGA2, GOLGA4, GOLGB1, GOLM2, GOSR1, GOSR2, GPC6, GPR158, GPR161, GPRASP1, GPRIN1, GPX7, GRP, GRPEL2, GSTM1, GSTM2, GSTM4, GTF2H1,
GTF2IRD1, GYG2, H1-1, HADH, HADHB, HAL, HASPIN, HAX1, HBE1, HCFC1, HDAC2, HDGFL3, HDLBP, HECW1, HJURP, HLA-A, HMBOX1, HMCN1, HMG20B, HMGXB3, HMGXB4, HNRNPA0, HNRNPA2B1, HNRNPA3, HNRNPC,
HNRNPL, HNRNPLL, HNRNPM, HNRNPR, HNRNPUL2, HOOK1, HOXB13, HOXB7, HOXC10, HOXD13, HOXD8, HOXD9, HSCB, HSD17B12, HSP90B1, HSPA2, HTRA3, HYOU1, IBA57, ICAM5, IDH2, IGDCC4, IGF2BP1, IGF2BP3, IGFBP2,
IGSF10, IK, IKZF2, IL33, ILF3, IMMP1L, IMMT, INA, ING1, ING2, ING4, INO80B, INTS12, INTS13, IRS2, IRX3, ITGA7, ITGA9, ITGB3BP, ITIH3, ITIH4, ITM2A, IWS1, JADE1, JADE3,
JAK2, JAKMIP2, JCAD, JPH1, KANSL2, KATNAL2, KCTD18, KDM1A, KDM5D, KDM6A, KDSR, KIAA1614, KIF18A, KIF20A, KIF20B, KIF22, KIFC1, KIFC3, KIRREL1, KMO, KMT2A, KMT2D, KMT2E, KMT5A, L3MBTL3,
LAMA1, LAMTOR2, LAMTOR3, LARP6, LCA5, LEPROTL1, LGR4, LIFR, LIPT2, LMNB1, LMNB2, LNP, LOXL1, LRATD2, LRFN4, LRP1B, LRP4, LRP6, LRPAP1, LRRC4B, LRRC53, LTAP1, MACF1, MACROD1, MACROH2A2,
MAD1L1, MAGI1, MAGI2, MAP1A, MAP9, MARCHF5, MATR3, MBD3, MBD6, MBOAT2, MCAT, MCM10, MCM3AP, MDH2, MDK, MEAF6, MEGF8, MEIS1, METTL15, MEX3A, MFAP1, MFAP2, MGA, MGARP, MGME1,
MICB, MIER2, MLH3, MLLT1, MLLT10, MLLT11, MMAB, MMP1, MMP16, MMUT, MORC2, MORC4, MOSPD3, MPDZ, MPND, MRE11, MRM2, MRM3, MRPL11, MRPL17, MRPL19, MRPL23, MRPL24, MRPL38, MRPL39,
MRPL44, MRPL45, MRPL58, MRPS17, MRPS18B, MRPS22, MRPS23, MRPS25, MRPS26, MRPS35, MRPS6, MRPS7, MSANTD4, MSMO1, MTA3, MTCH2, MTERF3, MTFR1, MTFR1L, MTRES1, MTRF1L, MTX2, MUS81, MYCN, MYEF2,
MYPOP, N4BP2L2, NAB2, NAGS, NBEAL1, NCAM2, NCBP2, NCBP3, NCCRP1, NDUFA10, NDUFA12, NDUFA13, NDUFA3, NDUFA7, NDUFAF1, NDUFB10, NDUFB9, NDUFS1, NDUFS3, NDUFS5, NDUFV1, NDUFV3, NEFL, NEFM, NELL2,
NEO1, NEURL4, NFIA, NFKBIL1, NFRKB, NGRN, NID2, NKAPD1, NKX2-2, NKX2-3, NLGN4X, NLRP2, NME4, NONO, NOS1, NOS1AP, NOTCH3, NOVA2, NPAT, NPTXR, NR0B1, NR2F2, NRCAM, NSMCE4A, NSRP1,
NSUN3, NTM, NTNG1, NUDT10, NUDT21, NUMA1, NUP153, NUP214, NUP35, NUP37, NUP43, NVL, OAF, ODF2, OFD1, OGN, OLFM1, OLFM2, OLFM3, OLFML2B, OLFML3, OTX1, OTX2, OXLD1, OXNAD1,
PABPN1, PAF1, PALB2, PALM, PALS1, PALS2, PATZ1, PAX3, PAX6, PAXIP1, PBX1, PCDH10, PCDH7, PCDHA13, PCDHB16, PCDHB5, PCDHGA11, PCDHGB3, PCDHGB5, PCF11, PCGF3, PCGF6, PCSK2, PCSK6, PCSK9,
PDE6C, PDE8A, PDF, PDGFRB, PDHX, PDSS1, PEAK1, PECR, PEG3, PGAM5, PHB1, PHC1, PHC2, PHF12, PHF13, PHF2, PHF20L1, PHF21A, PHOSPHO1, PIBF1, PIP, PIPOX, PJA1, PKP1, PLA2G12A,
PLD3, PLD6, PLEKHO1, PLPP6, PLTP, PLXDC2, PMF1, PNMA2, PNN, PNPLA4, PNPT1, POGLUT3, POLDIP2, POLDIP3, POLE2, POLM, POLR1D, POLR2D, POLR2E, POMK, POU3F2, POU3F3, POU4F1, PPP1CA, PPP1CC,
PPP1R10, PPP1R16A, PPP1R3F, PPP1R9A, PPT2, PRC1, PRDM2, PROC, PRPF19, PRR12, PRR3, PRTFDC1, PTK7, PTOV1, PTPN13, PTPRF, PTPRS, PTS, PTX3, PUF60, PUS10, PUSL1, QRSL1, R3HCC1L, RAB11FIP1,
RAB11FIP2, RAB23, RAB34, RAB3B, RAB3C, RAB3IL1, RAB40C, RAB9A, RAB9B, RAC3, RAD51B, RALY, RANBP2, RANGAP1, RBBP4, RBBP6, RBFOX2, RBM10, RBM11, RBM14, RBM15, RBM15B, RBM17, RBM22, RBM23,
RBM25, RBM27, RBM4, RBM45, RBM4B, RBMS3, RBMX2, RBMXL1, RBMXL3, RBSN, RC3H2, RCN1, RCN2, RCN3, RCOR1, RDX, RERE, RESF1, REV3L, REXO1, RHBDD2, RIF1, RING1, RIOX1, RLIM,
RMDN3, RMND5A, RNF141, RNF150, RNF169, RNF2, RNF40, RNPC3, ROBO2, ROR2, RP2, RPP25, RREB1, RSF1, RTN4IP1, RTN4R, RUSC2, RUVBL1, RYK, S100PBP, SAFB, SAFB2, SALL1, SALL2, SAMD1,
SAP130, SARAF, SARS2, SCAF8, SCMH1, SCML2, SCRIB, SDHA, SEC61A2, SELENOI, SENP2, SENP7, SEPTIN4, SERPINC1, SERPIND1, SERPINF2, SERPINH1, SETD1A, SEZ6L, SEZ6L2, SF3A1, SF3A2, SF3A3, SF3B5, SF3B6,
SFPQ, SFSWAP, SHMT2, SIMC1, SIN3B, SINHCAF, SIRPA, SKI, SLAIN1, SLC29A2, SLC35E2B, SLC36A1, SLC37A4, SLC48A1, SLC49A4, SLC7A2, SLIT2, SLX4IP, SMARCB1, SMARCC1, SMARCC2, SMARCD1, SMARCD3, SMARCE1, SMC1A,
SMPD1, SNAP23, SNIP1, SNRNP40, SNRNP48, SNRNP70, SNRPA, SNRPF, SNW1, SNX18, SOX1, SOX11, SOX2, SP2, SPATS2, SPEN, SPICE1, SPIN1, SPINDOC, SPINK5, SPOPL, SPOUT1, SPPL2A, SPPL2B, SRCAP,
SREBF2, SRSF9, SSBP4, STAMBPL1, STEAP1, STEAP2, STIM2, STRBP, STX12, SUDS3, SUGP1, SUGP2, SULT1C4, SUMO3, SUPT20H, SYNPO2L, SYT1, TACO1, TADA2B, TAF12, TAF13, TAF4, TAF5, TARDBP, TASOR2,
TBC1D20, TBX18, TCERG1, TCF20, TCTN1, TCTN3, TDRD3, TENT4B, TESK2, TEX15, TGFB1, TGFBI, THAP11, THBS3, THOC6, THOC7, THY1, TIA1, TICRR, TIMM17A, TIMM23, TIMM44, TIMM50, TIMM9, TM2D1,
TM2D3, TMEM106C, TMEM11, TMEM132A, TMEM35A, TMEM47, TMEM9, TMEM94, TNC, TNFRSF10D, TNFRSF6B, TNRC18, TNRC6A, TOMM40, TOMM70, TOR1AIP2, TOR1B, TP53BP1, TPGS1, TPR, TPSAB1, TRA2A, TRIM3, TRIM39, TRIM44,
TRIP11, TRIT1, TRUB2, TSFM, TSHZ3, TSPAN10, TSPAN13, TTC17, TTYH2, TUB, TUBB4A, TULP3, TWNK, TXNDC11, TYSND1, U2AF1, U2AF2, UBE2J2, UBN1, UBXN4, UGT3A2, UHRF1, ULBP1, UNC5B, UQCRC2,
UQCRH, USE1, USP33, USP42, USP6NL, VANGL2, VCP, VDAC1, VDAC2, VGLL3, VWF, WASF1, WASHC2A, WDR33, WDR5, WDR82, WDR89, WIZ, WWOX, XAGE1A, XXYLT1, YEATS2, YEATS4, YES1, YME1L1,
ZBTB17, ZBTB44, ZBTB46, ZBTB9, ZC3H11A, ZC3H13, ZC3H14, ZC3H6, ZCRB1, ZDHHC3, ZEB2, ZFHX3, ZFR, ZFTA, ZFYVE28, ZIC2, ZIC5, ZMYM2, ZMYM4, ZNF106, ZNF174, ZNF195, ZNF219, ZNF250, ZNF251,
ZNF280D, ZNF316, ZNF318, ZNF326, ZNF337, ZNF423, ZNF444, ZNF462, ZNF484, ZNF496, ZNF516, ZNF518A, ZNF532, ZNF566, ZNF581, ZNF616, ZNF638, ZNF654, ZNF688, ZNF703, ZNF704, ZNF710, ZNF711, ZNF791, ZNF816,
ZNF845, ZRSR2, ZSCAN5A, ZXDC
